Organism: Homo sapiens
Source: Enrichr library BioPlex 2017
Set type: proteins that physically interact with the named protein or belong to its complex
Resource: http://bioplex.hms.harvard.edu/

Genes (13):
- UNC5CL (unc-5 family C-terminal like)
- BORCS6 (BLOC-1 related complex subunit 6)
- PMF1 (polyamine modulated factor 1)
- MIS18A (MIS18 kinetochore protein A)
- COG6 (component of oligomeric golgi complex 6)
- NEFL (neurofilament light chain)
- CPNE5 (copine 5)
- PLK1 (polo like kinase 1)
- WASHC3 (WASH complex subunit 3)
- CAPN6 (calpain 6)
- TCP10L (t-complex 10 like)
- ORC6 (origin recognition complex subunit 6)
- CORO1A (coronin 1A)

Gene list: BICD2
